# PRUNE1-related neurological syndrome ORPHA:544469

Organism: Homo sapiens
Source: Enrichr library Orphanet Augmented 2021
Set type: genes associated with a disease
Resource: http://www.orphadata.org/

Genes (101):
- PYM1 (PYM1 exon junction complex associated factor)
- CERS2 (ceramide synthase 2)
- GMPR2 (guanosine monophosphate reductase 2)
- TSG101 (tumor susceptibility 101)
- NCBP2L (nuclear cap binding protein subunit 2 like)
- CNOT8 (CCR4-NOT transcription complex subunit 8)
- LSM10 (LSM10, U7 small nuclear RNA associated)
- TAF7 (TATA-box binding protein associated factor 7)
- FASTKD5 (FASTK mitochondrial RNA regulator 5)
- MINDY1 (MINDY lysine 48 deubiquitinase 1)
- USP21 (ubiquitin specific peptidase 21)
- CRKL (CRK like proto-oncogene, adaptor protein)
- NHEJ1 (non-homologous end joining factor 1)
- CYREN (cell cycle regulator of NHEJ)
- ARF1 (ARF GTPase 1)
- PCIF1 (phosphorylated CTD interacting factor 1)
- EIF2AK1 (eukaryotic translation initiation factor 2 alpha kinase 1)
- ARMC7 (armadillo repeat containing 7)
- VPS72 (vacuolar protein sorting 72 homolog)
- PYCR2 (pyrroline-5-carboxylate reductase 2)
- PRUNE1 (prune exopolyphosphatase 1)
- RPA2 (replication protein A2)
- TMEM185A (transmembrane protein 185A)
- CTCF (CCCTC-binding factor)
- RPA1 (replication protein A1)
- ZBTB14 (zinc finger and BTB domain containing 14)
- NT5C3A (5'-nucleotidase, cytosolic IIIA)
- TMEM60 (transmembrane protein 60)
- PIGC (phosphatidylinositol glycan anchor biosynthesis class C)
- VAMP7 (vesicle associated membrane protein 7)
- USP39 (ubiquitin specific peptidase 39)
- ECH1 (enoyl-CoA hydratase 1)
- ASB8 (ankyrin repeat and SOCS box containing 8)
- TRAPPC1 (trafficking protein particle complex subunit 1)
- PAIP2 (poly(A) binding protein interacting protein 2)
- TRAFD1 (TRAF-type zinc finger domain containing 1)
- PARP16 (poly(ADP-ribose) polymerase family member 16)
- SHLD1 (shieldin complex subunit 1)
- UBAC2 (UBA domain containing 2)
- USP10 (ubiquitin specific peptidase 10)
- KLHL12 (kelch like family member 12)
- H3-3A (H3.3 histone A)
- PRCC (proline rich mitotic checkpoint control factor)
- MAD2L1BP (MAD2L1 binding protein)
- PPP1R11 (protein phosphatase 1 regulatory inhibitor subunit 11)
- METTL18 (methyltransferase 18, RPL3 N3(tau)-histidine)
- MIF4GD (MIF4G domain containing)
- RMND5A (required for meiotic nuclear division 5 homolog A)
- MKRN1 (makorin ring finger protein 1)
- LAMTOR1 (late endosomal/lysosomal adaptor, MAPK and MTOR activator 1)
- AGPAT1 (1-acylglycerol-3-phosphate O-acyltransferase 1)
- VDAC3 (voltage dependent anion channel 3)
- THAP11 (THAP domain containing 11)
- BABAM2 (BRISC and BRCA1 A complex member 2)
- GTF3C2 (general transcription factor IIIC subunit 2)
- ASF1A (anti-silencing function 1A histone chaperone)
- NT5M (5',3'-nucleotidase, mitochondrial)
- POLE3 (DNA polymerase epsilon 3, accessory subunit)
- IGBP1 (immunoglobulin binding protein 1)
- ADIPOR1 (adiponectin receptor 1)
- RNF34 (ring finger protein 34)
- TXNL4B (thioredoxin like 4B)
- SAXO6 (stabilizer of axonemal microtubules 6)
- PPP6C (protein phosphatase 6 catalytic subunit)
- CNBP (CCHC-type zinc finger nucleic acid binding protein)
- YY1AP1 (YY1 associated protein 1)
- MRPL49 (mitochondrial ribosomal protein L49)
- PEX11B (peroxisomal biogenesis factor 11 beta)
- CNPPD1 (cyclin Pas1/PHO80 domain containing 1)
- RNF5 (ring finger protein 5)
- TADA1 (transcriptional adaptor 1)
- DCAF12 (DDB1 and CUL4 associated factor 12)
- SNAPIN (SNAP associated protein)
- SWI5 (SWI5 homologous recombination repair protein)
- CHTF8 (chromosome transmission fidelity factor 8)
- UBE2G1 (ubiquitin conjugating enzyme E2 G1)
- DCLRE1A (DNA cross-link repair 1A)
- DAD1 (defender against cell death 1)
- TDRKH (tudor and KH domain containing)
- BRK1 (BRICK1 subunit of SCAR/WAVE actin nucleating complex)
- FAM117A (family with sequence similarity 117 member A)
- GLE1 (GLE1 RNA export mediator)
- PYGO2 (pygopus family PHD finger 2)
- DGUOK (deoxyguanosine kinase)
- UBXN2B (UBX domain protein 2B)
- DEDD (death effector domain containing)
- HMGN4 (high mobility group nucleosomal binding domain 4)
- ZNF672 (zinc finger protein 672)
- POLR2G (RNA polymerase II subunit G)
- ISOC1 (isochorismatase domain containing 1)
- RBM38 (RNA binding motif protein 38)
- COPZ1 (coat protein complex I subunit zeta 1)
- SIAH2 (siah E3 ubiquitin protein ligase 2)
- UBL7 (ubiquitin like 7)
- OST4 (oligosaccharyltransferase complex subunit 4, non-catalytic)
- RNF167 (ring finger protein 167)
- UMAD1 (UBAP1-MVB12-associated (UMA) domain containing 1)
- SUPT4H1 (SPT4 homolog, DSIF elongation factor subunit)
- UBL4A (ubiquitin like 4A)
- HEXIM2 (HEXIM P-TEFb complex subunit 2)
- RPIA (ribose 5-phosphate isomerase A)
